Organism: Aspergillus nidulans FGSC A4
Source: Gene Ontology annotations
Aspect: biological process
Evidence codes: IEA electronic annotation

Genes annotated directly (2):
- ANIA_01531 (uncharacterized protein): involved in, IEA
- sey1 (dynamin-like GTPase SEY1): involved in, IEA

GO term: endoplasmic reticulum inheritance
The partitioning of endoplasmic reticulum between daughter cells at cell division.
Identifier: GO:0048309
Synonyms: ER inheritance
Parent terms: is a endoplasmic reticulum organization; is a organelle inheritance
